# GO0030032 lamellipodium assembly

Organism: Mus musculus
Source: miEAA, miRWalk GO mature

microRNAs (18):
- mmu-let-7b-5p
- mmu-miR-124-3p
- mmu-miR-125b-5p
- mmu-miR-149-5p
- mmu-miR-15a-5p
- mmu-miR-17-5p
- mmu-miR-190a-5p
- mmu-miR-221-3p
- mmu-miR-222-3p
- mmu-miR-223-3p
- mmu-miR-26a-5p
- mmu-miR-301b-3p
- mmu-miR-324-3p
- mmu-miR-340-5p
- mmu-miR-494-3p
- mmu-miR-541-5p
- mmu-miR-7b-5p
- mmu-miR-9-5p
